# mitochondrial myopathy-lactic acidosis-deafness syndrome

Organism: Homo sapiens
Source: GenCC gene-disease validity submissions

Genes (1):
- PNPLA8 (patatin like domain 8, phospholipase A2): strong (autosomal recessive, Ambry Genetics); strong (autosomal recessive, Labcorp Genetics (formerly Invitae)) PMID:19840936 PMID:25473036; strong (autosomal recessive, PanelApp Australia) PMID:25512002 PMID:29681094; strong (autosomal recessive, G2P) PMID:25512002 PMID:29681094

Identifier: MONDO:0016825
